# Femoris muscle

Organism: Rattus norvegicus
Source: miEAA, Published expressed tissue mature

microRNAs (268):
rno-miR-190a-5p, rno-miR-30c-5p, rno-miR-202-3p, rno-miR-674-3p, rno-miR-34c-5p, rno-miR-539-5p, rno-miR-136-5p, rno-miR-142-5p, rno-miR-24-3p, rno-miR-872-5p, rno-miR-135a-5p, rno-miR-22-3p, rno-miR-223-3p, rno-miR-328a-5p, rno-miR-25-3p, rno-miR-345-5p, rno-miR-133a-5p, rno-miR-466b-2-3p, rno-miR-199a-5p, rno-miR-221-3p, rno-miR-181d-5p, rno-miR-411-3p, rno-miR-455-3p, rno-miR-542-5p, rno-miR-99a-5p,
rno-miR-582-5p, rno-miR-702-3p, rno-miR-298-5p, rno-miR-129-1-3p, rno-miR-338-3p, rno-miR-451-5p, rno-miR-340-5p, rno-miR-434-5p, rno-miR-195-5p, rno-miR-324-5p, rno-miR-27b-3p, rno-miR-144-3p, rno-miR-376c-3p, rno-miR-431, rno-miR-411-5p, rno-miR-106b-5p, rno-miR-592, rno-miR-483-5p, rno-miR-191a-3p, rno-miR-211-5p, rno-miR-301a-3p, rno-miR-30a-5p, rno-miR-3584-5p, rno-miR-409a-5p, rno-miR-363-3p,
rno-miR-142-3p, rno-miR-299b-3p, rno-miR-29c-3p, rno-miR-125a-5p, rno-miR-26b-5p, rno-miR-135b-5p, rno-miR-503-5p, rno-miR-29a-5p, rno-miR-423-5p, rno-miR-99a-3p, rno-miR-139-5p, rno-miR-211-3p, rno-miR-23a-3p, rno-miR-496-3p, rno-miR-328a-3p, rno-miR-30b-5p, rno-miR-494-3p, rno-miR-148b-3p, rno-miR-511-3p, rno-miR-29b-3p, rno-miR-130a-3p, rno-miR-675-3p, rno-miR-196c-5p, rno-miR-380-3p, rno-miR-30e-3p,
rno-miR-350, rno-miR-16-5p, rno-miR-15b-3p, rno-miR-505-5p, rno-miR-652-5p, rno-miR-497-5p, rno-miR-484, rno-miR-214-3p, rno-let-7a-5p, rno-miR-652-3p, rno-miR-7a-5p, rno-miR-224-5p, rno-miR-126a-3p, rno-miR-21-5p, rno-miR-150-5p, rno-miR-10b-5p, rno-miR-532-3p, rno-miR-3547, rno-miR-376b-5p, rno-miR-410-3p, rno-miR-7b, rno-miR-193a-3p, rno-miR-127-5p, rno-miR-28-5p, rno-miR-300-3p,
rno-miR-99b-5p, rno-miR-15b-5p, rno-let-7e, rno-miR-133b-3p, rno-miR-300-5p, rno-miR-483-3p, rno-let-7c-1-3p, rno-miR-205, rno-miR-370-3p, rno-miR-500-3p, rno-let-7b, rno-miR-505-3p, rno-miR-1-3p, rno-miR-381-5p, rno-miR-381-3p, rno-miR-449a-5p, rno-miR-146b-5p, rno-miR-382-3p, rno-miR-466b-3p, rno-miR-324-3p, rno-let-7i, rno-miR-125a-3p, rno-miR-107-3p, rno-miR-150-3p, rno-miR-495,
rno-miR-450a-5p, rno-miR-3593-3p, rno-miR-542-3p, rno-miR-369-3p, rno-miR-218a-5p, rno-miR-664-3p, rno-miR-125b-5p, rno-miR-541-5p, rno-miR-1249, rno-miR-22-5p, rno-miR-409a-3p, rno-miR-20b-5p, rno-miR-378a-3p, rno-miR-17-5p, rno-miR-487b-3p, rno-miR-331-3p, rno-miR-30c-2-3p, rno-miR-433-5p, rno-miR-3085, rno-miR-34a-5p, rno-miR-10b-3p, rno-miR-190a-3p, rno-miR-376a-5p, rno-miR-204-5p, rno-miR-3558-3p,
rno-miR-186-5p, rno-miR-1-5p, rno-miR-499-5p, rno-miR-532-5p, rno-miR-3544, rno-miR-196b-5p, rno-miR-296-5p, rno-miR-181c-5p, rno-miR-96-5p, rno-miR-335, rno-miR-127-3p, rno-miR-379-5p, rno-miR-7a-1-3p, rno-miR-376b-3p, rno-miR-133a-3p, rno-miR-192-5p, rno-miR-341, rno-miR-337-3p, rno-miR-23b-3p, rno-miR-92a-3p, rno-miR-362-5p, rno-miR-376a-3p, rno-miR-34b-5p, rno-miR-365-3p, rno-miR-145-5p,
rno-miR-290, rno-miR-352, rno-miR-340-3p, rno-miR-299a-5p, rno-miR-92b-3p, rno-miR-185-5p, rno-miR-30d-3p, rno-miR-146a-5p, rno-miR-598-3p, rno-miR-30e-5p, rno-let-7b-3p, rno-miR-219a-5p, rno-miR-347, rno-miR-377-3p, rno-miR-10a-5p, rno-miR-29c-5p, rno-miR-20a-5p, rno-miR-369-5p, rno-miR-181a-5p, rno-miR-2985, rno-miR-18a-5p, rno-miR-1949, rno-miR-139-3p, rno-miR-140-5p, rno-miR-33-5p,
rno-miR-103-3p, rno-miR-362-3p, rno-miR-1224, rno-let-7a-1-3p, rno-miR-199a-3p, rno-miR-151-5p, rno-miR-361-5p, rno-miR-206-3p, rno-miR-136-3p, rno-miR-29a-3p, rno-miR-128-3p, rno-miR-3573-3p, rno-miR-143-3p, rno-miR-100-5p, rno-miR-3559-5p, rno-miR-19b-3p, rno-miR-326-3p, rno-miR-212-3p, rno-miR-582-3p, rno-miR-378a-5p, rno-miR-126a-5p, rno-let-7f-5p, rno-miR-144-5p, rno-miR-101b-3p, rno-miR-337-5p,
rno-miR-425-5p, rno-miR-471-5p, rno-miR-154-5p, rno-miR-1188-3p, rno-miR-181b-5p, rno-miR-98-5p, rno-miR-202-5p, rno-miR-93-5p, rno-miR-466b-5p, rno-miR-3588, rno-miR-672-5p, rno-miR-30b-3p, rno-miR-152-3p, rno-miR-3549, rno-miR-196a-5p, rno-let-7c-5p, rno-miR-30c-1-3p, rno-miR-322-3p, rno-let-7d, rno-miR-433-3p, rno-miR-543-3p, rno-miR-342-3p, rno-miR-26a-5p, rno-miR-667-3p, rno-miR-193a-5p,
rno-miR-30d-5p, rno-miR-19a-3p, rno-miR-24-2-5p, rno-miR-140-3p, rno-miR-27a-3p, rno-miR-154-3p, rno-miR-322-5p, rno-miR-382-5p, rno-miR-323-3p, rno-miR-194-5p, rno-let-7d-3p, rno-miR-320-3p, rno-miR-101a-3p, rno-miR-181a-1-3p, rno-miR-30a-3p, rno-miR-434-3p, rno-miR-329-3p, rno-miR-210-3p
